Organism: Homo sapiens
Source: miEAA, GO Annotations indirect mature

microRNAs (87):
- hsa-miR-9-3p
- hsa-miR-29a-3p
- hsa-miR-6821-3p
- hsa-miR-375-3p
- hsa-miR-4659a-3p
- hsa-miR-640
- hsa-miR-4521
- hsa-miR-6848-3p
- hsa-miR-218-5p
- hsa-miR-7107-5p
- hsa-miR-372-5p
- hsa-miR-525-5p
- hsa-miR-371b-5p
- hsa-miR-4659b-3p
- hsa-miR-143-3p
- hsa-miR-2114-5p
- hsa-miR-579-3p
- hsa-miR-3934-5p
- hsa-miR-4452
- hsa-miR-130b-3p
- hsa-miR-29c-3p
- hsa-miR-134-5p
- hsa-miR-93-5p
- hsa-miR-548az-5p
- hsa-miR-192-5p
- hsa-miR-20b-5p
- hsa-miR-6843-3p
- hsa-miR-8073
- hsa-miR-124-3p
- hsa-miR-335-5p
- hsa-miR-223-3p
- hsa-miR-3910
- hsa-miR-153-5p
- hsa-miR-548ah-5p
- hsa-miR-3529-3p
- hsa-miR-6875-3p
- hsa-miR-6790-3p
- hsa-miR-4493
- hsa-miR-1910-5p
- hsa-miR-5588-5p
- hsa-miR-6131
- hsa-miR-4799-3p
- hsa-miR-3663-5p
- hsa-miR-186-5p
- hsa-miR-3622b-5p
- hsa-miR-764
- hsa-miR-3609
- hsa-miR-29b-3p
- hsa-miR-519d-3p
- hsa-miR-221-5p
- hsa-miR-1234-3p
- hsa-miR-5696
- hsa-miR-378a-5p
- hsa-miR-455-3p
- hsa-miR-183-3p
- hsa-miR-3180-5p
- hsa-miR-6791-5p
- hsa-miR-25-3p
- hsa-miR-125a-3p
- hsa-miR-4292
- hsa-miR-6126
- hsa-miR-106b-5p
- hsa-miR-183-5p
- hsa-miR-371a-5p
- hsa-miR-150-5p
- hsa-miR-17-5p
- hsa-miR-520a-5p
- hsa-miR-6778-3p
- hsa-miR-4697-3p
- hsa-miR-605-3p
- hsa-miR-3923
- hsa-miR-1250-3p
- hsa-miR-548t-5p
- hsa-miR-215-5p
- hsa-miR-4720-5p
- hsa-miR-769-5p
- hsa-miR-4796-3p
- hsa-miR-1224-3p
- hsa-miR-548at-5p
- hsa-miR-616-5p
- hsa-miR-664b-3p
- hsa-miR-373-5p
- hsa-miR-4308
- hsa-miR-20a-5p
- hsa-miR-106a-5p
- hsa-miR-548n
- hsa-miR-526b-3p

microRNA set: cell projection organization (GO:0030030)
